Phenotype: thick tricuspid valve cusps
Species: Mus musculus
Database: Mouse Genome Informatics, Mammalian Phenotype annotations of single-gene genotypes
Description: an increase in the ratio of the tricuspid valve cusp wall thickness to the atrioventricular septum thickness
Identifier: MP:0010626
Synonyms: thick right atrioventricular valve cusps; thick right atrioventricular valve leaflets; thick right AV valve cusps; thick right AV valve leaflets; thick tricuspid valve leaflets; thickened tricuspid valve cusps
Parent terms: is a abnormal tricuspid valve cusp morphology; is a thick tricuspid valve; is a thick heart valve cusps

Genes whose perturbation gives this phenotype (1):
- Adam17 (a disintegrin and metallopeptidase domain 17): Adam17<tm1.1Bbl>/Adam17<tm1.1Bbl> PMID:25918388
